Organism: Homo sapiens
Source: Harmonizome dataset ENCODE Transcription Factor Targets (part 2 of 4)
Set type: transcription factor
Association: target gene-transcription factor associations by binding of transcription factor near transcription start site of gene
Measurement: transcription factor DNA-binding by ChIP-seq

Genes, continued:
RCBTB1 NSUN5P2 ARHGEF40 CHST6 PELI1 GRIN2B PRKAR1A HECW1 MRPL12 CYP3A5 DDX23 BMI1 LOC728554 RASSF4 CCNL1 NEDD4L MICOS10 PACSIN1 ADRB1 OSBPL8 COL18A1 BICRA ERMARD PBLD LOC648987
MIR1292 ANKRD27 KRTAP10-3 EXOC3-AS1 PAFAH1B1 BRWD1 CERS2 CPNE2 DOK5 DDX25 PWP1 ADAM3A HECTD4 ASXL1 RHOT1 LOC100128398 DPF1 ALDH9A1 CHCHD3 CMPK1 ATP5F1B CDRT15P3 JAKMIP2 NDUFA12 RAMP2
EEF2 IFI35 PRSS8 PIAS2 BBIP1 MRPL55 MTCL1 FOXA2 PRKN FARP2 PMAIP1 PLEKHM2 MIR4659A RHOB GPATCH8 NDUFV2 ATXN7L1 B3GNT7 RASGEF1C CHRNA4 KNSTRN RIBC2 PANK2 KCNC3 CALCR
RBM18 HDHD5-AS1 MIR302C PSMD13 FBXO6 ARHGEF18 CACNG7 EIF4E2 NTN1 PCDH10 ASCL2 HELQ RNF138P1 MAPK8IP1 ENTREP1 ATP1B1 PNPLA7 ATP6V1E1 BSPRY NRDC RASL11B MIR4647 ENTPD4 ADM2 PDK3
PCED1A ATP8B3 MIGA1 ESCO2 LYST AGPAT3 DBP C1D FAM222A EMILIN1 HLX CYLD NXT2 PCGF2 MED21 PIH1D2 CRAT GOLPH3 POMT1 PHOSPHO2 PGCKA1 PAPOLG NDUFAF2 HACD1 MAP3K13
ODAD3 HSF2 POLG2 ADAP1 COL26A1 HES4 PSMC4 DSEL C1RL-AS1 GRIA2 CDPF1 RAET1G FUBP3 EP300 ANXA4 POGLUT2 FAM138E H1-3 ATP1B3 ATG3 METTL3 NUDT5 GALNT12 ADGRA3 PPP1R9B
DNAL4 PEPD DHRS12 FTCD EEIG2 ATG9B PKP4 CDC42EP5 MIR497HG HDLBP DMWD PGAP1 GCC2 KCNB1 DCDC1 CHAC1 GCGR HASPIN KCNS3 H3C7 ACP2 KLHL20 ITFG2 IFNAR1 RBM12
BCS1L LOC100507564 NLGN3 CCDC7 MRPS6 DUSP21 PAPSS2 IPO8 HECA PLAC9 DCAF6 NFATC3 AGPAT2 MRPL27 DHRS3 DBF4 PPARD CNOT7 FBLN2 DUSP15 PAM FAM76B C1QTNF4 NDUFB8 PMS2P2
ADAMTS9 PRICKLE1 ARRB1 KANK2 LAYN PABIR1 NEAT1 NBEAL1 OSCAR NPPA-AS1 FGFRL1 FAM162B PITRM1 ACBD3 LLPH RANBP17 INSYN2A GRID1 TWNK MEGF9 AANAT DIRC3 LINC02872 NEUROD1 CBLC
MIR874 HCFC2 APOLD1 BCAP29 DNAJB11 CASK PPP2R2C MTG1 ATG16L1 CTSB CDC42BPB MAP1A GAREM2 ACSF2 MAN2A2 MIR718 CYRIA PRPF18 NUDT16 FBXO11 HYCC1 NPEPPS FGF14 CSF2 CELF4
PSMC3 EHHADH ACSL1 ELOVL1 FRA10AC1 RAD17 BMP7 CRTAC1 PRMT1 NFYA ANXA7 NCBP3 DNAAF6 LAS1L DNAH9 MOAP1 PCDHA1 CDR2 CBX3P2 CENPB RBM3 GPR19 CYP1B1 AQP2 ANAPC4
PPTC7 DOK4 HSD17B12 HR FAM149B1 PLA2G2A ADIPOR1 AUH HPS5 RAD50 CMTR2 GGH CUL2 MTMR4 CSNK1G1 CPSF1 RIPOR3 PEX5L DTYMK MIR4536-1 HSPB1 CFTR PLAAT5 NPPB HNRNPDL
AVPR1B PKDCC EFNA1 GDF9 ASPSCR1 AMN1 NOL12 GPS2 PCDHB1 ADRB3 EFCC1 MIR92A1 GLDN GAS2L3 PTMS BCL2L10 FAM124B KIAA2013 ENOX1 MYO18A C2CD4C ANGPTL6 ITPK1 LOC100130705 KCNE3
BPNT1 RANGRF ATPAF1 PACSIN2 ANKRD45 PRKAR2A CYP7B1 NUDCD1 GTF2A1 NUP153 MTHFD2L CCDC142 IRX1 COIL MIR3648-1 NOD2 ADK MIGA2 LOC100130238 MGC12916 CASZ1 MIR4466 ACBD6 MTOR ATP10D
AFG1L MMP19 CTBP1 ITGB8 CCDC39 NRCAM ELOVL5 FKBP1A-SDCBP2 HAPSTR1 EPHX4 MAP2 HFM1 F7 RAB3D PDS5B IER3 FABP5 IBA57 MIR4678 PRKX PABPC1 NSRP1 PCNT NEDD8-MDP1 MYL12B
ERMN KDM2B ELAPOR2 ATAD5 LINC01547 AIFM2 DCC LINC00113 KIAA1217 ARID5B AXL CCDC28A CDH8 LOC643923 ALDH1A3 GLG1 NUP160 CYREN DPY30 HNRNPA1 N4BP2 GPRC5A ADO CPLX1 GPR149
ERI3 NCDN JAK2 DHX35 BRINP1 PLXNA4 CACNA2D3 LAMP5 NDNF TOP6BL PIGA HOXB1 LPCAT1 PEBP1 RAPGEFL1 KLHDC3 FAM131B ATG16L2 CLPX PTGES2 OTUD3 GSTO2 PITPNA MFGE8 CBX5
HCN3 HS3ST3A1 LINC00115 ORMDL1 ATP7A EDN3 NKX6-1 JAM2 OXR1 GNAZ PDE1C PTP4A2 NDUFS1 GJB2 NDUFA10 GIT1 AKT1 ARL6IP4 CLASRP CCSER2 PDGFRL KCNK4 ILF2 PAN3-AS1 ALPK3
PICSAR CNTN5 CIAO2B EPHA1 POMGNT2 CASTOR3P IL27 ARIH2 CCT2 ASNS LIPC PPAT PHF19 RGMB BMPR1B NIPBL NAT8B LOC643770 FZD1 CFAP90 CCDC116 FNBP1L GNPAT PSMB11 HEY1
MACROH2A1 PGAP2 LOC100129534 APPL2 NABP2 SACK1B ADARB2 LOC152225 LOC374443 CYB5D2 PHTF1 MIR4256 MCM10 RHBG AHCYL2 IMPDH1 AQP3 RBCK1 BEND6 LINC00471 PPP1R14A ELP3 GNS CCNJ BKGD
PLK4 H2BC14 RBM38 PRKCQ CPLX2 FUBP1 PEX14 PLCXD1 FMN2 CNRIP1 PHF20L1 C22orf23 LRP3 DPH5 JADE3 KCTD16 MTF2 MARCHF8 MIR1468 DPP9 ITPRIPL2 BACE2 HEMK2 PLAAT4 NOTUM
NUDT7 IZUMO1 KDM4D KIF20B COLGALT1 DNAL1 NR1D1 MFSD12 MSL3B CRELD1 NOC4L FHL3 RBM47 PCNA CIB2 GPR180 CLN3 BBS5 ORC1 ERICH6 L3MBTL3 CUL1 PRDM4 H2BC13 KIN
MIR4515 ADCY9 ARHGAP1 MAGIX CXXC4 INTS6 OSBPL1A DYNLL2 VPS35L GAD1 GTF2E1 MAFK LIG1 PHF2P1 BPHL BDKRB2 HBQ1 LIPG LRP2 LIPA CDKL5 LRRK2 PGGT1B FBP2 RAMP3
KRR1 MLH1 MEIS3 LRRC38 BLVRB HDAC5 CBFA2T2 CCDC150 NHLRC4 EEPD1 AGRN KRIT1 NRAS ELMO1 RABEP2 CTNNAL1 MIDN CGB7 CD164 RILPL2 GRM6 AFG3L2 OR2F2 KLF2 MRPL35
NPPC PCSK7 PLEKHO2 ARHGEF28 CFH CASC2 SNHG29 AKR1B1 GAK LYSMD3 COL4A2 MYG1 HYCC2 NMB MIR200C NAA40 MRPS25 KIAA1614 MICALL1 RNASEH2A B3GNT6 KLHDC10 DLEU7 LURAP1 RALBP1
PLCG2 FBXO17 PAXX CFAP298 ASB13 DDX50 DNAJC27-AS1 IPO5 EMSY LHX2 MIR4634 MIR3178 GSTK1 CDK8 BATF LY6S-AS1 POMT2 CTCFL DES RALGAPB AIF1L FN1 CDR2L MIR4519 NDUFB7
LOC100131347 USF3 PPP6C GOLM1 ASH2L ADA FOXRED2 MIR2277 GPN2 ATP5MF PPFIBP2 PAPSS1 EPS8L2 HYOU1 NOTCH2 IQCK POLR2K BRPF3 RAP1GAP FAM222B ATP6V1C1 PRKAG2 FRMPD1 LINC01621 CACNA1E
BIK GTPBP4 ANXA11 OVCA2 CEP57L1 PLPP4 ELOVL4 LAMC2 FAM168B MAGI2-AS3 LSM4 H1-1 MYBPH MAPRE2 DNTTIP1 CWC22 LUZP1 FAT1 CHRM4 DNAAF11 HEATR6 LDHC CHUK HIF3A RASL12
FAM110C LSAMP CLSTN2 EMC4 LOC100507346 CHTF18 MIR152 AACS FGGY FAM168A PARP9 METTL22 ARL5B DDOST PSMA7 PANK3 AMZ2P1 FLT3LG KIAA1210 ATL1 FERRY3 G3BP1 RTL8B ADCK1 H2BC15
APLP2 MT1X DYRK1A IL4I1 PREX2 NKD2 ANTXRL LRRC8C CDK18 BICDL3P PEX39 NDUFAF3 CADPS2 CYBA LARP6 HILPDA ATOX1 BACE1 LOC100289495 NKAIN3 BCL2L2-PABPN1 HACD3 LRRC10B CNTN1 NUSAP1
NCF4 LOC100133315 NAGA CCNB1IP1 ETS2 MMS19 ACOT9 CDC42BPG LOC644554 PIP4K2B FAM3A PEX11B GTF2I RAD9A ATP8A2 PDLIM3 PDIA6 LMAN2 MRPL4 GRIA4 CHST15 CCS ABCD1 KCNA1 MINDY3
FAM114A1 NFIA KMT2E IDNK EFCAB13 KBTBD6 ADORA2A-AS1 KRABD1 PPM1B PLEKHO1 CDCA4 OFD1 CHPF DUOX1 NOP2 PRSS42P DPP8 C1QTNF2 FKBPL ANAPC11 NPAS1 MIER2 GALNT2 CDC25B KGD4
NCKAP5L FAM86C2P IQGAP1 GNG12 OR13J1 FOXI3 ATP1B2 MTMR7 GSE1 LOXL2 LANCL1 ASAH1 CCDC127 LOC286190 DIP2B MAP4K5 MIR760 DNM3 LGALS3BP PCDHGC5 RAD1 D2HGDH HNRNPA1P10 NEFM CKAP2L
DNAJC7 PLIN2 LOC643387 MIR611 LPAR3 AGPS JAKMIP1 ID3 CD63 C4orf46 CDKN1C MTMR6 OPN1SW GGPS1 PRR19 EOLA1 DUSP28 RTL8A LRRC8D ETFDH KCNH4 SLC49A4 PRPF39 MAEA HOXB4
FUT2 EIF2D PLEKHG1 MIR181D MRPL46 PDF PILRB IMMP2L BTBD7 RAD21L1 RFWD3 MAP2K2 PASK MCM4 LOC100506804 HS3ST1 LMBR1L LMTK1 CARINH NUP37 LHPP CRTC3 ACADL DAPK3 GPR50
PRR11 RNF180 CEMP1 LOC100129620 METTL13 CELSR2 RAB6A FANCL MELTF-AS1 DYM MED10 IFIT5 MPI HMG20B MIR4488 ANKRD13C LAD1 HECTD3 SAXO6 MARCHF5 GAGE12F CPAP CCNA1 MKRN2 CD34
CKB LOC650226 CYTH1 PANX1 BMPR2 MAGI3 GYG2 GARRE1 ACVRL1 ERP29 IFI27 PCDH8 GABARAPL1 FBXL20 ATP6V1B2 RABL3 GRM3 FLI1 ANKRA2 NT5DC3 FAM3C PCOTH FNDC3B NPW BIVM
CHRDL2 BLOC1S5 KTN1-AS1 PTK7 AKR1C1 MARVELD1 NRG1 COQ8A GPX4 EVI5 CD47 RELA GPC6 EIF3E NCK2 ANKS6 EVI5L RAN CALU LMO1 MTAP LOC440028 DOC2B IRS4 GSG1L
LYPD1 CADM1 LATS1 RITA1 PDE6D GLIPR1L2 LATS2 KDM4C GRN ASZ1 MGAT4B RGS2 FBXW5 CDK10 NOL11 RABGAP1L LRRC3B MIR92B ICE2 ATP5MC1 CPSF4 MTMR14 OR4D5 OSMR NCOA3
CTBS FERMT3 KCNB2 QARS GLB1 CXCL16 POC5 GNA12 NEK3 GMNN CCZ1 NDUFAB1 CLEC11A HDGF MIR1204 DNAAF4-CCPG1 PXN NODAL APOB PRMT8 CDH2 C7orf33 CHN1 AP2M1 H2AC7
ARTN CRIP3 INSM1 ATRIP IGF2BP1 LRCH3 LOC283440 FAM117B NEIL2 DNAJC5B CALML6 NEK7 PPP1CC ANKS3 CERK NXF1 HIRIP3 MEST MEGF11 FAM193B PEX3 AQP4 ENPP1 MIR144 MAGOH
GSDME PLD3 NKAIN4 LRRC4B INO80E FHIP2B AGGF1 RASGEF1B CLCNKA MAPK14 YWHAH-AS1 GSR EEF1E1 IL18 FRG1 PPP3R1 RAX ADAM33 PARD3 EFNB3 NPNT IL1RAP MARS2 LIMK2 EP400P1
C11orf96 MIR210HG CCNE2 DDX24 NAALAD2 LOC100506746 LSM11 P3H4 MUCL3 PDCD6 FEZ2 HADHB GALNT11 CEBPG CSRP2 MRPL53 KBTBD4 LRGUK GPN1 CASD1 IQSEC3 CENPBD1P MEIS3P1 HTATIP2 LTBP1
PWWP2A COL12A1 POLRMT DRAM1 BTBD19 IKZF1 ETV1 CIRSR PARM1 ARHGEF1 KNCN FOXJ1 CAMK2N1 HEXA KCNK5 PRR15 PODNL1 EML5 PTENP1 TENT2 GTF2IRD1 EPB41L4B FCGRT KIF5A HMGCS1
APMAP PIGP DEDD2 CHTF8 DNMT3L CPSF3 CAMP KCNH8 ANKK1 KLHDC9 KCNA3 ACACA H2AC15 PDE7A CARNS1 KLF1 GNB4 PAK5 DRD4 FBXL3 GUCD1 ARL5A FOXN1 CREB3L2 LYSMD4
COBL BMP8B MAPKAPK3 ANKRD28 EFEMP2 DDX5 NEURL1 PSMD5 CHST4 ARAP2 H2AC16 MRPL14 ALX1 NUDT16L1 LIN52 ARMCX6 CPT1A RAB13 MIR1225 DUSP5 CSF2RA VSIR ADCYAP1R1 EFNA4 COMMD3
CDK5R1 PRKCZ LINC00312 FLJ33534 NAT16 PFKM PNMA8A ARRDC4 CSGALNACT2 NFKBIL1 HAUS2 IER5 DDA1 ERGIC3 AGBL5 ALKBH4 GALNT4 GCFC2 DGCR8 DSCAML1 ALOX12 COG4 LOC100133091 GABPB1 RFPL2
RNF182 ADORA1 LRRC8B EIF4G1 LOC100268168 CNOT6L EDRF1 DYNC1H1 CACNA1D MXD1 LCAT CTSA CPNE3 MARCHF2 PHF20 RAB30 BTK NYNRIN CISD2 IDS DDN BOD1 AKR1E2 JOSD1 KRT7
NFKBIE NAA10 ARPC1A NOP53 NHLRC3 MIR99B LCTL NSMCE4A MIR3935 HPS6 C5AR2 RGS14 TENT4A IQUB GATA6 PTGES3 FLII MGC72080 MTA3 FBXO42 POM121L2 PKHD1L1 CPSF2 FBXO5 F3
PCDH20 GATA1 LRP8 LAGE3 CDH1 BMS1 PRRG4 PRAF2 DUSP2 ASCC2 PREPL MIR202 JMJD8 PPP2R5A ARHGAP24 POM121C GPT2 DELE1 GPATCH3 COPB2 ACAN PRCC GSTZ1 PRKG1 PHC3
ABHD4 DPY19L1 RASSF1 NAA25 CBX4 ORMDL2 DGUOK MIR4761 IMMP1L PDE10A CSNK2A2 NFYB ARL3 FBXO8 HAGHL MIR4664 FBXL15 INPP5D GNRHR2 COL4A3 ALDH6A1 OSBPL9 GABRA1 KCNE5 C8G
NAA50 MLH3 FAM66E INSRR PLK5 NES LTV1 SIRAL2 CSPG5 BIRC6 GDNF GRIK3 H6PD MRI1 DCP1A IRF3 DCUN1D5 MSMO1 MBD1 DMRTA1 MIR141 NAP1L5 LTBP2 RFC1 CISH
DCAF13 MED13 NHLRC1 PSMD12 MGLL AMOT CELF5 DIPK1A IKZF4 MED8 LOC389765 ACLY CCPG1 EBAG9 PSMD8 HIBADH KCNQ3 DNASE2 NICOL1 RBM15B LOC148709 H3C4 CARMIL3 KIRREL2 BAG2
RAB33B BTBD9 MTERF1 CAPN15 PLOD1 NUDT19 DGAT1 AAGAB PIGQ PRR5 COA1 LZTS2 CDC37L1 LOC149950 FABP5P3 FLJ21408 ENTPD8 CTAGE7P PLEKHD1 PTPRO ANKRD20A11P PKDREJ DNAJC15 ZNG1B FGF9
NDUFS7 B3GALNT2 PIGF KNTC1 KCTD18 APEX1 PDLIM4 LOC728743 HEBP1 RDH13 RAB14 PARP2 GOSR1 ATG14 NXPH2 RIMS2 RNF175 MRPL15 COPE NLGN4X NIPSNAP3B MARS1 LYSMD2 CENPS KRTAP19-4
DCP2 OR2A5 CLN8 KCNK3 KRABD3 C10orf53 CD2BP2 NGDN MIB2 GFM2 ARL6IP1 MIR106A MRPS12 PLEKHH3 EXT1 BSG ASB6 RABAC1 ERC2-IT1 RASSF3 RUBCN LSR NKRF ARPC2 CEP89
CLCN2 OIP5-AS1 LDLRAP1 NOP58 MRPL51 MAIP1 ATP2A3 ERAS LHFPL1 ADRA2A MIR1234 DBIL5P LINC00575 DNALI1 PKIA MICOS10-NBL1 PABPC1L CALM3 ABTB1 GUCY2D PPHLN1 CHMP4B C21orf91 DUSP23 POP4
FNDC8 PHYH OLMALINC DCXR LOC339874 LUZP2 FAM167B HTR7 BLOC1S5-TXNDC5 LIMD2 INTS3 RAP1GDS1 ID4 KRTAP10-2 POU3F1 ADAM17 IPMK PPP1CA APOO COQ6 HSD17B1 CALHM6 C11orf91 H2BC4 KCTD5
ARL2-SNX15 CENPT C1orf21 C2CD3 RBM27 BORCS8 HUS1 CD70 RUBCNL PRKAR2B CRISPLD1 CHRNB4 ADGRV1 GRIN1 MYO1E BCAS4 AKAP9 COG5 PTPRU ALOX5 NUDT4B ALG8 GALNT10 PHYHIPL LOC100289511
ENDOD1 GAS5 PLEKHH1 BPTF MBD4 LOC100130987 CENPQ APOA1 ILK ONECUT2 NXPH3 OVOL1 ARMC6 MALSU1 AZIN2 RETREG1 GPD2 HRC ABT1 NTRK1 MIR4257 MFAP2 MYO3A P2RX6P CYP1A1
AP2S1 AVPI1 CCDC63 RAE1 FAM47E PPP4R1 LOC100130691 HEATR5B MLF2 CLPTM1L ARSK FUOM RECQL5 HIF1AN HIVEP2 FBLN1 PIGY CIMAP3 CETN2 ACOX1 HJURP GREB1L FAAP100 GPAT3 EDC4
REXO4 GYPC RBBP9 OR4K2 CHRAC1 NLRP14 EFHD2 FANCC EXT2 DLX6 OLA1 NKTR H4C5 ACSS1 PRKACA MIR124-1 LOC643406 MKI67 CD1B DCTN4 KICS2 RBM12B KAZN MIR4435-2 LAMA3
ANKRD20A8P GSTO1 OTUB1 CMPK2 CFAP276 PCSK2 CCDC88C DNAJC6 RAP2B COL6A2 HMBOX1 CNNM1 MROH8 ASIC1 FAM86HP EYA1 IAH1 FKBP14 AHSA2P MLLT3 LOC100499489 MTMR8 NDRG3 NYAP1 HNRNPR
RBM14 CABP4 ANXA6 DBX2 CREB3 CLIC4 EIF5A BRF2 NDUFB9 LETMD1 MSI1 FAM219B MIR4311 CIBAR1-DT COA4 HMGN2 B3GALT4 MAD2L1 CFLAR MPHOSPH10 GALNT14 CORO2A COMMD4 COL8A2 CNOT2
RCN3 PVALEF DDX60L BCL7C MED27 CD40 LMO4 ANKLE1 GOT1 PLCB4 OGFOD1 KLHL24 JMJD1C RANBP6 CIRBP-AS1 AHI1-DT MIX23 KCTD6 ANXA2R NDUFV3 LMO2 GAGE5 C2orf69 MOS FAM184B
MICAL2 PUDP ELL2 CCM2L NFAT5 KCNH6 CEP290 GATA3 DHX15 BASP1-AS1 COA5 KRTAP10-4 GNMT MIR3167 ATP6V0E2 GPI MSH3 PDE8A CPAMD8 FUT1 EVC2 NALCN MOSPD2 ACOT11 BCL2L1
AHDC1 GTF3C6 RNF123 NAA30 PDXP MAP3K4 PCDHGC3 HNRNPUL2 ASPHD2 RASSF8 DHX8 MYO19 ADAM10 PRDM1 MAGED2 CFAP263 MRPL48 CLIC3 FLJ23867 RCL1 FLJ22184 EMBP1 GFOD1 AKR1B15 KMT2C
IL1R1 CHRNB2 C9orf72 CHKB-CPT1B PICALM APC HECW2 C11ORF48 CYFIP1 EPAS1 MAGEB16 CLUH CCDC117 ADTRP PTCD2 MTO1 NDRG1 PET100 AURKC CLK2 GALNT3 IL2RB CEP112 PMM2 ANKRD12
HEMGN LAMTOR5 MAFF LANCL2 LOC730101 CCDC124 FOXQ1 ABCA11P CFAP53 GOLM2 MGAT1 PITPNM1 SLC61A1 DRC1 JADE1 CUTC CNTNAP2 PTS PRR14L NAA80 POMC COL6A4P1 PPL CDKN3 CYYR1
AREG MIR4732 KCNQ4 NR4A2 CFAP161 FAM43A MTFMT CCDC51 CCDC112 MAP7D2 MYCBP2 HSD11B1L CELSR3 RNASEK-C17orf49 PTPN6 PBX3 LOC389033 ATP6V1C2 FA2H BCL11A BET1L GATD1 ATF7IP2 POLR2M CD72
MIR4285 FRMD8 MIR3618 CCNJL NDST3 KLHL1 OGDH CNTLN BTBD10 MARVELD3 NRM HERC1 PNKP PDCD2 KLF8 GLRA4 KNOP1 AP1G2 COASY BATF2 HSPH1 CCDC47 CNNM3 MPRIP BBC3
CPA1 L3MBTL1 CCDC88A JMY ACTA1 AKAP13 OSCP1 ALOXE3 COMT ISY1 MIR3650 MIR3661 DTWD2 BTN2A3P COL22A1 POGLUT3 PGBD1 ACAD8 PRLR BICD2 HSDL1 H4C11 MIR1253 NSA2 MIR3621
ATP2C2 CWC25 CFAP210 NF2 IGSF8 PSMB3 MBNL2 ACRBP LOC150776 FAM170B ACTR3B DAGLA CLHC1 PYGM ARHGAP5-AS1 ARL10 RCAN1 CYP1B1-AS1 NTAN1 CEP15 DCUN1D1 RNF166 RENBP RAPGEF4 PAX8
ADAM15 CBLN3 DDX47 LINGO3 ANKRD17 ATXN7L2 PRPF6 BLOC1S2 FLT3 OARD1 PLPP2 NALF1 ELAC1 FLVCR1-DT INSM2 ADGRL2 NDUFA11 MAL2 CUX1 BANK1 GFPT2 DDX28 INHBB RGS16 ASB3
HTR7P1 L3MBTL2 MIR199B C5orf24 PDPK1 MSI2 IGFLR1 DPF3 FIGN CCDC85A MIR2114 PRPF8 GPAA1 PLA2G6 HHEX EIF4ENIF1 CANT1 LOC286059 EWSR1 KLF10 B3GALT5 MIR3190 PYCR1 CYP27A1 MSX1
NUP50 LOC646862 GPAT4 MIPEP LRR1 PLAUR ITPR3 KIAA0930 POLR2G PHF24 NUFIP2 H2BC9 IP6K2 CSNK2A1 CRYM LKAAEAR1 RAB28 MINPP1 APBB3 PKN1 CMTM5 SOFU1 PLCD3 GDA DOCK8
RAB5A ART5 LYPLA2 NHLRC2 EEA1 ASCL1 CUEDC2 MEN1 CFAP91 MRPL33 MIR3913-2 MYO9B CEP85 ELAPOR1 ADGRL4 NOP14 KCTD15 RFX5 DBNDD2 CASP6 CXCL5 PILRA MYBL2 C14orf132 MRTO4
FAM86B1 MND1 MIR181C MIR4651 GLMN C1orf122 MIR4482 CTIF CSTF2T CCDC163 MIMS2 CRYL1 RBM41 RAB39A AMPD2 KIFC2 PTPN1 CHL1 FLRT2 ORC2 FSAF1 G3BP2 CHMP2A ANP32E NSMCE2
ACCSL FAM174C RNASEH2C PCGF6 BTD PLCL2 KPNA4 GALNS FBXL6 IFT20 C8orf82 PHF5A ALAS2 CLCF1 ACCS ENY2 IFI27L2 FAM167A L3HYPDH KLHL5 ARHGDIA CT55 PLEKHA4 ISG20L2 MYNN
AAK1 NEK1 MIR3659 RCOR1 CMTM6 FGFBP3 GPR101 STUM NARS1 CMTR1 ABHD1 IFIT3 ASAP1-IT1 OR2L13 EBPL MBD6 CABLES2 HFE LOC440173 BEST4 AP3S1 CYB5A RBMXL3 CIMAP1C ERCC6
MYH16 PELP1 MAML1 BRCA2 CHCHD2 CPD MTNR1B LOC284395 DMRT2 ME2 PROCA1 ALG5 GNG11 CORO1B PRSS46P NT5C3A RABIF GEMIN6 MSANTD2 MANBA FGFR2 NOL6 ACAT1 CDK12 PRKRA
RELCH MIR638 PABIR3 GHSR FBXO45 MTUS1 AUNIP FAM131C RNF138 CSTF1 CR1 MIEN1 PHOX2A NT5DC1 CAMTA1 AKIRIN1 C1orf94 ITGB1 ATP6V0A4 MIR4322 DNAJC14 CD109 PCMTD2 MARCHF10 LAMA5
PPFIA2 MFSD8 CLEC2B PIN1P1 PRR5-ARHGAP8 DHRSX MXRA8 CTNNBL1 POFUT4 OSBPL2 DYNLRB2 NOMO1 PDP2 PCSK6 FMO5 RBBP7 KIAA0513 COPS3 DVL3 BCAP31 PSMB6 BRPF1 PARP11 BTN2A2 ARHGDIB
LMNB1 GSPT2 KRAS LOC642361 LIMCH1 FGF5 PTPN2 PYDC1 GBA1 MOB1B PRPF38B CDC42EP1 DEGS1 KIZ CXCL2 HAT1 ZFTRAF1 KLC3 CDK16 RASA2 ADGRG6 INSIG1 HYI CXXC5 PIGT
MS4A2 MIR143 TEPSIN BOC NPY4R PLSCR4 GGNBP2 ITGB2 IFIH1 KIF16B MGST3 MKKS HCG4 MED24 MYLK3 RAB37 ERN1 C1orf115 CSNK1E PLAGL1 MID1IP1 GPER1 COMMD8 ARMC8 IMPA2
MIR4738 LINC00160 NPHP3-ACAD11 MEF2D MICAL3 DNAH14 RIN3 ABCG4 CES3 HUWE1 ANKMY1 LIMA1 NOLC1 RCC1 ATG4A MTMR9 PRKCD ENKD1 IMP3 CD7 CDO1 LOC93622 LRRC25 GTF3C3 MIR3610
MCL1 GDF11 FRMD3 HNRNPL DENND3 PLCB1 PSMA5 H2AC2P LCOR NDUFB2 MED19 FSD1L HDAC1 KHDRBS2 ALAS1 C1orf74 HYMAI ETHE1 KLHL15 NKX2-1 KPTN PHYHD1 FAM8A1 ITGB3 LOC100507217
BZW2 METTL21A ATXN8OS MIR4754 LOC100507377 GATB RHOV NOB1 GLCCI1 AP2A2 DMRTB1 GAL3ST4 HELZ2 DDX19B LRIF1 CAPN8 BARHL2 DDX56 RBL1 PHLDB1 ARHGEF11 METTL2B IGFBP6 FBXO30 BHLHE41
NDUFS3 MRPL37 MIR3652 THAP12 AFF1 CCRL2 EMB ERN2 LEF1 GDPD3 ARHGEF2 LDLRAD3 OXGR1 MAGED1 GRM8 MYO5B MAGEH1 LOC653653 CDH7 AMER1 ERCC2 HBEGF CCSER1 PTRH1 EMP3
DGCR6 C6orf141 ESYT1 PTPRE CEP135 RNASEK BIN3 RBM7 OTUD4 KIF12 CNIH4 PRR13 ERI1 LENG1 BAALC PDLIM1 HOTAIRM1 PATJ GORAB BPNT2 ATP6V0C NCAPH2 FXR1 LARS1 PLEKHN1
PAX7 POLR2D CDC14A DNAAF9 CDC26 MARCHF11 ANKRD13A MAK16 ARHGAP18 DIS3L C1orf210 LIN7C AR DEPDC4 RAB26 ANKIB1 FAM86FP DHX57 CTDSP2 MTERF4 FLJ44511 FANCE LINC00472 PPCDC ATG7
PLD2 CFAP45 PGAM5 PLP2 LAG3 LOC644656 LY96 TESMIN PJA2 CTNNB1 POLQ HIP1R LIG4 EI24 MRPS10 GPR137B CSDE1 CHID1 LYL1 B4GALT6 NPRL3 PRKAB1 RETN HEXIM1 NSUN4
PLSCR3 EXOC1 ARMC2 ERAP1 ANKRD34B MORN5 MIR3714 MIR1181 NICN1 DHX38 GABRB2 LURAP1L F11R DNAJC28 FAR1 COPG2 DGCR5 MPPED2 DLGAP4 CREG2 C2CD5 IRF1 IQCE C19orf73 KCNH5
PAH ETV5 LOC100132356 CXCL3 CYB561D1 HDAC11 HSDL2 HS3ST3B1 PRAME MRPS28 CCNG1 CDC16 GMPR CDKN2B-AS1 H1-2 GTF2IRD2 AUTS2 DENND1A MIXL1 CRYAA C3 MCOLN2 PHKB DERL3 PSMD10
CKS1B CEP76 NDUFAF6 CXADR MTRF1L GOLIM4 BNC2 AOPEP NACAD EYA2 ARL4A ANO6 CLCC1 RESF1 CHD2 HNRNPF ADD1 LOC100132215 PPIL1 CX3CL1 C11orf68 NFIC RFC3 LINC01816 INTS1
LOC646762 GABPB2 PRSS12 DDX10 RFX8 RBBP8NL P2RY8 NRROS MRPS16 ALG14 LRRC59 PLXNC1 KDM5A COL11A1 HNRNPH1 PCDH7 DNAJC17 CFAP77 MAP2K7 SLC60A1 PEAR1 FBXO22 NPR2 MIR3157 HSPA5
EIF2S2 ADARB2-AS1 POC1B ISX DDX51 MRTFB CCT4 RAB31 AP1M1 BOP1 LOC100131496 RAB33A WASHC4 FAM86EP ANAPC10 CCL5 NANP DNAJC10 CDK11B CAPN7 MIR503 ISCA2 LRRCC1 GRIA3 PLEKHA2
F8 EXOSC7 MTARC1 DUS1L HCN1 NRP1 ACSL3 CPXM2 APBB1 NAP1L4 DDX53 LHX1 NF1 PRKY PRPF38A FAM110A ADSS2 COQ4 IP6K3 MAVS HMGB1 DDX11 IRF2BP2 FBF1 PSD
OGN CTDSP1 BEND5 ABCE1 KLHDC1 HARS1 B4GALT4 ABHD17A PCCB HBM MRS2 CPEB3 ERCC4 FOXD3 RHBDF2 FAM162A FBXO46 COMMD7 SLC66A3 PSMA6 KCNMB4 PTPN23 CSTPP1 PALM3 ARC
DENND5A NACC2 PSAP MIR3912 PRMT7 MIR4658 ENDOG MIR4707 NAP1L6P GJD2 MSH2 NRDE2 ARMC9 GPR137C QTRT2 MZF1 MGMT H4C12 CSRNP1 CPEB1 PCSK5 ARAF METTL2A PABPC4L ECRG4
MARCHF3 MIMS1 LOC100506023 EDA2R GLS ACP6 FAM13A-AS1 MARK2 HCK AFTPH KHDRBS3 OCIAD2 AGTRAP PGLS EPB41L3 GBE1 DNASE1L1 OLIG3 LINC02897 ARL9 NUP88 RAB5B COMMD10 MCAT GTF2F1
CHCHD10 NFATC1 HLA-E RBX1 MIR3613 MIR375 EIF2S3 MPV17L FKBP2 ORC4 MZT2A CTBP2 SANBR CD69 DEF6 ATP5F1D EPHA3 PTGER2 CRYBB2P1 RNF113A MET ENO1-AS1 PLGRKT HERC2 MPZL3
CFAP46 HIC2 DEXI DCTN3 PA2G4P4 CA14 MIR4505 PIEZO1 ABHD8 ARID2 DPP6 ABCC4 ESAM PDAP1 KRI1 FAM120AOS LRRN2 CLMP CCDC191 HDAC7 EIF3IP1 MIR935 OGFRL1 BORCS8-MEF2B PHF21B
DPM1 APAF1 PSTPIP2 CFAP410 KATNAL2 LOC643339 ARHGAP44 PIK3CD CRYGN EIF2S1 ASAP2 PRPS2 MIR4470 RHOG APIP CCDC174 GNG10 DDX11L2 FUT4 GPR152 AAAS CDH15 POLR2B FIRRM JUN
POLH PDIA5 ACAA1 BTF3 LINC00336 CNPY3 LOC100288069 DNAJB9 KLHL13 CAHM GRK2 NAGLU COBLL1 PANK4 LNPK FAM86C1P ATAD2 LIN28B MRPL23-AS1 KLF7 ELP2 PDPN EGR2 ENPP3 FAM229B
GPHRA NAA20 GUSBP2 ITPRIPL1 ARG2 MIR3615 CDK9 LRRC45 BACH2 HMGA2 GRK6 NXPH4 APOC4 DCBLD2 PAFAH1B2 RAP1A MIR203A MAP2K1 NXT1 NARS2 DNPH1 LINC00311 ACTMAP CD320 RBKS
PAGE1 MIR4281 EIF4EBP3 LOH12CR2 NCBP2 PPM1D PHTF2 ERICH1 GARIN5A MCM2 CLGN HOXC13 EPB41L4A C3orf52 ARHGDIG PAXBP1-AS1 AGAP1 DCAF11 E2F2 IL17RC RBMXL1 FANK1 IFT140 ATG2A PLPPR2
CNOT1 DYNC1LI1 NIP7 NOBOX PSME1 OPRD1 EGFLAM MIR4292 NAA11 IL17RB FBXO31 RHOH ANAPC16 ANKS1A GABRE PALM2AKAP2 ATP5MG ITGA2B DMC1 CREG1 GPR4 PTGDR CAPRIN2 FAIM AGPAT4
RBM20 GLRX3 METTL23 ELP6 GLS2 HINT1 GCHFR MINK1 MIR2276 C3orf80 HEATR1 GIPC1 CCT8L2 NEFL LMBR1 EHD4 LRRC1 HSF1 DAPK1 FGF18 AASS CYB5R5 PIP5K1C NFKB1 MIR659

Gene set: PHF8
PHD finger protein 8. The protein encoded by this gene is a histone lysine demethylase that preferentially acts on histones in the monomethyl or dimethyl states. The encoded protein requires Fe(2+) ion, 2-oxoglutarate, and oxygen for its catalytic activity. Defects in this gene are a cause of mental retardation syndromic X-linked Siderius type (MRXSSD). Four transcript variants encoding different isoforms have been found for this gene. [provided by RefSeq, May 2010] (NCBI Entrez Gene Database, 23133)
Link: http://www.ncbi.nlm.nih.gov/gene/23133
